Organism: Danio rerio
Source: Alliance of Genome Resources disease annotations
Evidence codes: IEA electronic annotation

Associated genes (1):
- crppa (CDP-L-ribitol pyrophosphorylase A): implicated via orthology, IEA based on CRPPA (Hsa)

Disease: congenital muscular dystrophy-dystroglycanopathy type A7
A congenital muscular dystrophy-dystroglycanopathy type A that has material basis in homozygous or compound heterozygous mutation in ISPD on 7p21.2-p21.1.
Identifier: DOID:0111234
Synonyms: congenital muscular dystrophy-dystroglycanopathy A7; congenital muscular dystrophy-dystroglycanopathy with brain and eye anomalies, type A7; MDDGA7; muscular dystrophy-dystroglycanopathy (congenital with brain and eye anomalies), type A, 7; Walker-Warburg syndrome or muscle-eye-brain disease, ISPD-related
Parent terms: is a congenital muscular dystrophy-dystroglycanopathy type A
